Compound: Succinylcholine chloride
Species: Homo sapiens
Database: DSigDB
Evidence: approved drug, PubChem bioassay activity

Targets (5):
- CHRNA1 (cholinergic receptor nicotinic alpha 1 subunit)
- CHRNB1 (cholinergic receptor nicotinic beta 1 subunit)
- CHRND (cholinergic receptor nicotinic delta subunit)
- CHRNE (cholinergic receptor nicotinic epsilon subunit)
- CHRNG (cholinergic receptor nicotinic gamma subunit)
